microRNA set: NONMMUG015542
Species: Mus musculus
Database: miEAA, NPInter precursor

microRNAs (3):
mmu-mir-148a, mmu-mir-148b, mmu-mir-152
